Organism: Homo sapiens
Source: Harmonizome dataset Pathway Commons Protein-Protein Interactions
Set type: interacting protein
Association: protein-protein associations from low-throughput or high-throughput protein-protein interaction data
Measurement: association by data aggregation

Genes (357):
MTA2, ELMO2, PSMC3, GNAL, CCT7, CARS1, IMPDH2, ERLIN1, IKBKB, XRCC6, PLOD1, STAT3, CLTC, DNM1L, IDH2, GNAS, MCM2, ATP2B2, XPO7, KIF5B, CAP1, IPO5, GNAI3, PRR4, SYNCRIP,
UBC, UBA1, TRAP1, PDHA1, OTULINL, ACLY, TUBB1, DHX9, PPA2, CYRIA, DNM1, ALDH1L2, ATP1A4, GRK3, MAPK1, ACTN1, CUL4B, NCAPG, PFKP, NEK9, SEC23B, CUL4A, FAF2, DPYSL2, ATAD1,
DDOST, TUBAL3, FAR1, PRMT5, HARS1, PABPC3, SART3, COPG1, AHCY, CCT6A, AP3B1, SUN2, TRIP13, EIF3D, ATP1A2, RNH1, ARHGAP4, AP2B1, ERLIN2, AFG3L2, GNA13, GFPT1, LRPPRC, ATG7, PHGDH,
PSMC6, TIMM50, ALDH2, ERGIC3, SERPINH1, LCP1, ATP2A3, ATP6V1B2, MOGS, PPP1CC, EIF4A1, SLC3A2, PSMC5, UBE3C, IARS1, NSF, ATAD3C, LARS1, RPS6KA2, KCTD12, BABAM2, VDAC2, CTPS2, CPSF6, HNRNPM,
SRPRA, SCCPDH, RNPEP, PLS1, CSE1L, SLC25A13, ABCD1, NRDC, ATP1A3, COPE, NCSTN, MYO1E, USP15, MSH2, PLAA, CSDE1, DCTN2, SDHA, M6PR, GALK1, SMYD1, ACOT8, PSMD11, XPO1, GMPS,
FASN, CYFIP1, ATP5F1B, LPCAT2, CSTF3, FKBP8, ESYT1, KHSRP, PRKCD, HSP90AB1, ATP2A1, IPO7, TECR, HSPD1, CNOT3, RPS6KA1, DHCR24, CCT8, SLC25A12, EIF4G1, GNAI2, CCT5, ZMPSTE24, TNPO1, VPS35,
PCBP1, GRK2, ATP4A, CARD9, PPT1, CYRIB, BAG6, PCBP2, PDHB, HEATR3, DNAJC9, DNAJA1, PSMD7, PLS3, MARS1, ACTG1, NCKAP1L, PRMT1, EIF3H, GFPT2, TMPO, AARS1, DNM3, PSMD13, WASHC5,
VCP, TUFM, BUB3, NONO, PRKDC, COPB2, ESYT2, RBBP4, ATP2B1, COPG2, DNAJA2, ACTG2, ATP2A2, RPS6KA3, SCYL1, OPLAH, TNPO2, CNOT10, CDC37, MCM4, PSMC4, PSMD6, IMMT, CAT, RRM1,
EEF1D, DARS1, SCFD2, SURF4, EEF1G, VARS1, SLC7A5, ITGB2, CANX, PRKACB, DLST, PPP2R2A, PDIA6, CCT2, SERPINB8, CLGN, PABPC1, GARS1, SH3BP1, HSP90AA2P, TUBB8, CNOT11, PSMD14, ACTN2, PRKAG1,
DYNC1I2, PSMD2, MYH9, KIF5C, PSMD12, MCM6, CAPZA1, XRCC5, TPP1, PABPC4, TUBB3, HSP90AB4P, OGDH, ARHGEF2, COLGALT1, KPNB1, IDH1, ATP2B4, SLC25A24, CAPN2, HNRNPR, IPO8, RPLP0, PAICS, SUMO1,
PPP2CB, KTN1, DHCR7, XPO4, TUBB4A, ATP6V1H, KARS1, ATAD3A, CYFIP2, MYO1F, GART, ATP1A1, IKBKG, ARHGEF7, HSP90AA1, EIF4A2, DNM2, HADHA, EEF2, CHI3L1, HSP90B1, LPCAT1, HNRNPD, HNRNPH1, KIF5A,
SLC1A5, SMARCB1, DYNC1LI2, XPOT, SCAMP3, PFKL, EIF3B, CAND1, LRRC8C, CTPS1, AGPAT5, GNAT3, NOMO1, ILKAP, GNA12, TARS1, EIF3F, SFXN3, COPA, PSMD3, IKBIP, ALAD, IPO9, HADHB, NDUFS1,
LANCL1, RARS1, ATL3, FDFT1, HAT1, PPP1CA, HSPA9, QARS, SQOR, EIF4G3, ACTN3, BZW2, EXOC5, SF3A1, PLIN3, NIBAN1, AIMP1, CORO7, UBA7, COPB1, PSMD1, CCT3, ZWILCH, EFTUD2, ACTN4,
DOCK8, ALDH18A1, PPP1CB, CAMK2D, AP1B1, OLA1, KLC1, UQCRC2, DHX15, POLD1, WDR77, ATP2B3, ATXN10, CPT1A, CKAP4, PRKACA, MDM2, SEC63, TRIM28, DDB1, STXBP2, HSP90AA4P, ADK, NUCLEOLIN, ATP6V1A,
APEH, PDCD6IP, LMAN2, HSP90AB2P, GNAO1, XRCC4, PTK2B

Set: OGDHL
oxoglutarate dehydrogenase-like.  (NCBI Entrez Gene Database, 55753)
Link: http://www.ncbi.nlm.nih.gov/gene/55753
